DSC3 (Homo sapiens): relations recorded in curated interaction databases

DSC3 interacts with ALDH3A1 (BioGRID) [PMID 33961781]; ANPEP (BioGRID) [PMID 34709727]; ATG9A (BioGRID) [PMID 34369648]; B3GAT1 (BioGRID) [PMID 34079125]; C18orf21 (BioGRID) [PMID 33961781]; CANX (BioGRID) [PMID 35271311]; CAV1 (BioGRID) [PMID 34079125]; CCR1 (BioGRID) [PMID 33961781]; CDC42 (BioGRID) [PMID 31871319]; CDH1 (BioGRID) [PMID 25468996]; CDKL3 (IntAct/BioGRID) [PMID 32707033]; CFTR (IntAct) [PMID 36012204]; CIT (BioGRID) [PMID 31586073]; CLEC4A (BioGRID) [PMID 33961781]; CLEC4D (BioGRID) [PMID 34709727]; CLEC4E (BioGRID) [PMID 34709727]; CSGALNACT1 (BioGRID) [PMID 33961781]; CTNNB1 (BioGRID/HPRD) [PMID 10769211]; CTSB (BioGRID) [PMID 34709727]; CTSL (BioGRID) [PMID 34709727]; CUL4A (BioGRID) [PMID 32235678]; CYLD (BioGRID) [PMID 27591049]; DDR2 (IntAct/BioGRID) [PMID 35384245]; DDX39B (BioGRID) [PMID 32989256]; DNAJC5 (BioGRID) [PMID 33957083].
DSC3 interacts with DPP4 (BioGRID) [PMID 34709727]; ELOVL5 (BioGRID) [PMID 34079125]; ESR2 (BioGRID) [PMID 29509190]; EZH2 (BioGRID) [PMID 24457600]; FANCG (BioGRID) [PMID 33961781]; FASTK (IntAct/BioGRID) [PMID 32707033]; FBXO6 (BioGRID) [PMID 32409323]; FCGRT (BioGRID) [PMID 33961781]; FGFR1 (IntAct/BioGRID) [PMID 35384245]; GJD3 (BioGRID) [PMID 34079125]; GLDC (BioGRID) [PMID 34244482]; HRAS (IntAct/BioGRID) [PMID 30194290, 30639242]; HSD3B7 (BioGRID) [PMID 34079125]; HSPA8 (BioGRID) [PMID 32687490]; IFITM1 (BioGRID) [PMID 34709727]; IFITM3 (BioGRID) [PMID 34709727]; IGF1R (IntAct/BioGRID) [PMID 35384245]; INSR (IntAct/BioGRID) [PMID 35384245]; INSRR (BioGRID) [PMID 35384245]; ITGA8 (BioGRID) [PMID 33961781]; JUP (BioGRID/HPRD) [PMID 10769211]; KRAS (IntAct/BioGRID) [PMID 30194290]; LAMP1 (IntAct/BioGRID) [PMID 29568061]; LAMTOR1 (BioGRID) [PMID 34079125]; MAPK6 (IntAct/BioGRID) [PMID 26972000].
DSC3 interacts with MBNL1 (BioGRID) [PMID 33961781]; MCM2 (BioGRID) [PMID 25963833]; MET (IntAct/BioGRID) [PMID 35384245]; MYC (BioGRID) [PMID 29467282]; NCAPD3 (IntAct) [PMID 29028794]; NRAS (IntAct/BioGRID) [PMID 30194290]; NRSN1 (BioGRID) [PMID 33961781]; NTRK3 (IntAct/BioGRID) [PMID 35384245]; OTULINL (BioGRID) [PMID 31056421]; PIGT (BioGRID) [PMID 33961781]; PINK1 (BioGRID) [PMID 33961781]; PKP3 (BIND/BioGRID/HPRD) [PMID 12707304]; PKP4 (BioGRID/HPRD) [PMID 12615965]; POC5 (IntAct) [PMID 30845169]; PRKAG1 (IntAct/BioGRID) [PMID 32707033]; PRKAG2 (IntAct/BioGRID) [PMID 32707033]; PTPRD (IntAct/BioGRID) [PMID 27880917]; RANBP9 (BioGRID) [PMID 34383978]; RHOA (BioGRID) [PMID 31871319]; RHOB (BioGRID) [PMID 34079125]; RHOF (BioGRID) [PMID 31871319]; RHOH (BioGRID) [PMID 31871319]; RHOJ (BioGRID) [PMID 31871319]; RHOQ (BioGRID) [PMID 31871319]; RHOU (BioGRID) [PMID 31871319].
DSC3 interacts with RND1 (BioGRID) [PMID 31871319]; RND2 (BioGRID) [PMID 31871319]; RNF38 (BioGRID) [PMID 35568845]; RYK (IntAct/BioGRID) [PMID 21875946, 35384245]; SOX2 (BioGRID) [PMID 34732716]; SSUH2 (BioGRID) [PMID 33961781]; STX4 (BioGRID) [PMID 34079125]; STX7 (BioGRID) [PMID 34079125]; TEX14 (IntAct/BioGRID) [PMID 32707033]; TMEM30B (IntAct/BioGRID) [PMID 28514442, 33961781]; TMPRSS11B (BioGRID) [PMID 34709727]; TMPRSS2 (BioGRID) [PMID 34709727]; TMPRSS4 (BioGRID) [PMID 34709727]; TMT1A (BioGRID) [PMID 34079125]; TNIP1 (BioGRID) [PMID 36898370]; TP53 (BioGRID) [PMID 32807901]; TRIM67 (BioGRID) [PMID 36215168]; TYRO3 (IntAct/BioGRID) [PMID 35384245]; UCHL5 (BioGRID) [PMID 21800051]; YES1 (IntAct/BioGRID) [PMID 32707033]; ZC3HC1 (BioGRID) [PMID 33961781]; ZDHHC19 (BioGRID) [PMID 33961781]; ZFPL1 (BioGRID) [PMID 34079125].